Organism: Homo sapiens
Source: ChEA3 tissue library, upper GI
Content: genes co-expressed with the factor in samples of this tissue

Co-expressed genes (300):
CAPN15 EPPK1 CDHR1 ESRRA CLUH NOTCH1 USP35 C17orf100 FBXL19 SBF1 TNRC18 THEM6 DGKQ INTS1 SCRIB RP11-12J10.3 ZBTB7A HR MYO1D ZZEF1 NRARP AC129492.1 CEP170B SLC34A3 ABR
CA7 ANKRD30BL RP5-1061H20.3 HOXC12 UBE2FP1 NUTM2G GAS6 TEKTIP1 KIFC2 HOXA11 H3-4 GULOP ARHGEF10L AJM1 RP11-80H5.5 DAB2IP TFAP2E TUBAL3 RABL6 AC017028.1 RP11-141C7.3 FBXW5 RP11-77K12.1 BICDL2 KIF1C
DGKZP1 AC005838.2 NEU4 ZNRF2 CCDC87 TMEM238 ACSS2 MYO9B CTD-2012J19.1 NECTIN1 GPT GPR75-ASB3 RP11-5A19.5 UGT1A9 CDX1 RP11-958N24.1 GRAMD4 MLEC ZBTB7B GRIN1 OR2A13P ALG1L8P KCNA6 RXFP4 ARHGEF16
DUSP8P2 CTC-344H19.6 RP11-382N13.3 MYL6BP1 WNK2 ELOA2 RP11-43P8.2 SPACA4 PKD1P1 CDC42EP3P1 RNPEP RP11-578F21.6 RAB19 SOWAHA SDHDP2 PROB1 MICAL3 DTX2P1 MUC4 RPS3P2 NDOR1 TMEM129 RP11-697N18.2 TOR4A AC104073.1
GAL3ST2 RBMXL3 ANGPTL8 PVRIG2P RP11-434H6.2 AC024937.4 RP11-47A17.2 ZNF511-PRAP1 VDR MUC2 RNPEPL1 RP11-255H23.5 NXPE1 CES3 FKBP1AP2 FOXE3 PLEKHG6 RP11-443P15.2 ZNF965P GSG1L HIRAP1 TMEM72 URAD TRBV29OR9-2 SLC6A7
SPMAP2L SNRNP70 NXPE4 BCRP8 CHAT SRD5A3P1 PRB1 HNRNPUL2-BSCL2 RP11-823P9.3 ACAP3 VPS51 CUL9 AC024060.1 RP11-1007J8.1 DADB-127H9.10 RP11-314N13.10 PCK1 CCDC92B RP11-451H23.1 DDI1 RP11-95J11.1 FBRS SLFNL1 MYH14 REPS2
AIFM3 ITIH3 RP11-1212A22.1 KB-1247B1.1 UGT1A13P RP11-807H22.6 TYRO3P KRT18P57 NRSN1 SP8 PLCB3 CHCHD4P4 FAM47A CEACAM16 ABCA2 DDTP1 NAPRT CDSN FCGBP STUM PKD1 RP11-346C16.2 SCAP ELMO3 RP11-241M13.2
LMTK2 RP11-172C16.5 CDC42BPG ATOH1 CTD-3222D19.2 P2RY2 NUMA1 PCDH8P1 RP11-343B22.2 EFNA2 CNOT12 AC092384.1 PLEC RPTOR RP11-795J1.2 CES2 EIF4HP2 RP11-613E4.4 CDX2 RP11-15J10.9 CROCC LLGL2 HOXA10 HELZ2 LIMK2
GUSBP8 LETM1P2 CTD-2547E10.3 AMN KCNV2 RP5-998G20.1 RP11-7G12.2 VIPR1 AC114812.5 CC2D1A RP11-148O7.2 LDHD DUX4L9 PIEZO1 RP11-560G2.2 STK40 RP11-641C17.1 KIR3DS1 LRP10 KCNJ9 GP9 TTLL11 STEAP3 MYO7B HTATSF1P2
RP11-328P23.3 NPY4R RP11-212F11.1 PRELID1P3 YR211F11.2 OMP TINAGL1 TRAPPC10 HS3ST3A1 FOXD2 DISP2 SACK1D FKBP8 CYP26C1 KLK4 RP11-497H16.5 SH2D5 RETNLB SSR4P1 CLTB ITGB7 SLC25A6P3 SACK1G ADCY6 SLC7A1
SMG5 HLA-W AC018867.1 RP11-62C3.10 TEP1 AGGF1P6 LEFTY1 SLC32A1 RP1-4G17.5 ZFHX3 OAZ2 RP11-110J1.2 AC093162.5 MPRIP STK11 CDH16 PLXNB1 HRNR GAK NKX2-8 SKI ANAPC2 MTCO3P9 UGT1A3 HCG4P3
REXO1 HTT RP11-666F17.2 SUN2 AC096649.1 PTK6 PKP3 CTB-25J19.1 ATP2A3 RP11-424M22.1 RP11-15E1.6 EVC MROH1 RP11-172C16.4 CPTP RP11-49C9.2 TNXB PCNX3 RNF31 YTHDF1P1 WFDC13 SACK1H HAND1 CTDP1 CENPB

Transcription factor: ZNF219 (zinc finger protein 219)
